Organism: Danio rerio
Source: FishEnrichr library Phenotype GeneRIF Predicted zscore
Set type: genes predicted for the term from their co-expression with genes already linked to it

Genes (114):
- cdc6 (cell division cycle 6 homolog (S. cerevisiae))
- cnot8 (CCR4-NOT transcription complex, subunit 8)
- wnt8a (wingless-type MMTV integration site family, member 8a)
- ezh2 (enhancer of zeste 2 polycomb repressive complex 2 subunit)
- fgf3 (fibroblast growth factor 3)
- ctcf (CCCTC-binding factor (zinc finger protein))
- snu13b (SNU13 homolog, small nuclear ribonucleoprotein b (U4/U6.U5))
- pnn (pinin, desmosome associated protein)
- aurka (aurora kinase A)
- fzd7b (frizzled class receptor 7b)
- sall4 (spalt-like transcription factor 4)
- gpc4 (glypican 4)
- sae1 (SUMO1 activating enzyme subunit 1)
- dhx16 (DEAH-box helicase 16)
- vrtn (vertebrae development associated)
- etv4 (ETS variant transcription factor 4)
- vangl2 (VANGL planar cell polarity protein 2)
- wnt5b (wingless-type MMTV integration site family, member 5b)
- pes1 (pescadillo ribosomal biogenesis factor 1)
- cdh1 (cadherin 1, type 1, E-cadherin (epithelial))
- stm (starmaker)
- ssrp1a (structure specific recognition protein 1a)
- akap12b (A-kinase anchoring protein 12b)
- ddx39ab (DExD-box helicase 39Ab)
- fbl (fibrillarin rRNA 2'-O-methyltransferase)
- elavl1a (ELAV like RNA binding protein 1a)
- snai1a (snail family zinc finger 1a)
- lft1 (lefty1)
- smo (smoothened, frizzled class receptor)
- asb11 (ankyrin repeat and SOCS box containing 11)
- her7 (hairy and enhancer of split related-7)
- sox11b (SRY-box transcription factor 11b)
- cyp17a1 (cytochrome P450 family 17 subfamily A member 1)
- apela (apelin receptor early endogenous ligand)
- snw1 (SNW domain containing 1)
- gspt1l (G1 to S phase transition 1, like)
- nusap1 (nucleolar and spindle associated protein 1)
- nucleolin (nucleolin multifunctional protein)
- her5 (hairy-related 5)
- uhrf1 (ubiquitin-like with PHD and ring finger domains 1)
- ttk (ttk protein kinase)
- chrd (chordin)
- hes3 (hes family bHLH transcription factor 3)
- prmt6 (protein arginine methyltransferase 6)
- dkc1 (dyskerin pseudouridine synthase 1)
- cdc25b (cell division cycle 25B)
- gar1 (GAR1 ribonucleoprotein)
- alcamb (activated leukocyte cell adhesion molecule b)
- bmp2b (bone morphogenetic protein 2b)
- efnb2b (ephrin B2b)
- nipblb (NIPBL cohesin loading factor b)
- ror2 (receptor tyrosine kinase-like orphan receptor 2)
- tcf3a (transcription factor 3a)
- dvl2 (dishevelled segment polarity protein 2)
- nop10 (NOP10 ribonucleoprotein homolog (yeast))
- cdk2 (cyclin dependent kinase 2)
- foxi1 (forkhead box i1)
- ruvbl2 (RuvB-like AAA ATPase 2)
- pou5f3 (POU domain, class 5, transcription factor 3)
- ddx27 (DEAD-box helicase 27)
- hspb1 (heat shock protein family B (small) member 1)
- hes6 (hes family bHLH transcription factor 6)
- selenoh (selenoprotein H)
- gbx1 (gastrulation brain homeobox 1)
- ryk (receptor like tyrosine kinase)
- yap1 (Yes1 associated transcriptional regulator)
- hcfc1a (host cell factor C1a)
- nxt2 (nuclear transport factor 2-like export factor 2)
- mapk14a (mitogen-activated protein kinase 14a)
- tp53 (tumor protein p53)
- metap2b (methionyl aminopeptidase 2b)
- kri1 (KRI1 homolog)
- racgap1 (Rac GTPase activating protein 1)
- rbmx (RNA binding motif protein X-linked)
- tbx16 (T-box transcription factor 16)
- psenen (presenilin enhancer, gamma-secretase subunit)
- id1 (inhibitor of DNA binding 1, HLH protein)
- slc43a1a (solute carrier family 43 member 1a)
- rarab (retinoic acid receptor, alpha b)
- gdf3 (growth differentiation factor 3)
- msgn1 (mesogenin 1)
- smarca4a (SWI/SNF related BAF chromatin remodeling complex subunit ATPase 4a)
- mych (myelocytomatosis oncogene homolog)
- fgf8a (fibroblast growth factor 8a)
- irx7 (iroquois homeobox 7)
- msna (moesin a)
- bms1 (BMS1 ribosome biogenesis factor)
- sfrp1a (secreted frizzled-related protein 1a)
- ccnd1 (cyclin D1)
- vox (ventral homeobox)
- hdac1 (histone deacetylase 1)
- tbxta (T-box transcription factor Ta)
- arf1 (ARF GTPase 1)
- dtl (denticleless E3 ubiquitin protein ligase adapter)
- nom1 (nucleolar protein with MIF4G domain 1)
- cdx1a (caudal type homeobox 1a)
- cyp26a1 (cytochrome P450 family 26 subfamily A member 1)
- gsc (goosecoid)
- her1 (hairy-related 1)
- heatr1 (HEAT repeat containing 1)
- cdt1 (chromatin licensing and DNA replication factor 1)
- nog1 (noggin 1)
- hells (helicase, lymphoid specific)
- tdgf1 (teratocarcinoma-derived growth factor 1)
- eve1 (even-skipped-like1)
- esco2 (establishment of sister chromatid cohesion N-acetyltransferase 2)
- dld (deltaD)
- ncaph (non-SMC condensin I complex, subunit H)
- crabp2b (cellular retinoic acid binding protein 2, b)
- smad5 (SMAD family member 5)
- wnt11 (wingless-type MMTV integration site family, member 11)
- fzd7a (frizzled class receptor 7a)
- dpy30 (dpy-30 histone methyltransferase complex regulatory subunit)
- noto (notochord homeobox)

Set: mesodermal cell fate specification
